Organism: Homo sapiens
Source: Harmonizome dataset GO Biological Process Annotations 2023
Set type: biological process
Association: gene-biological process associations from curated gene annotations
Measurement: association by literature curation

Genes (16):
APOC1, APOE, SCARB1, APOA2, APOA4, APOA1, APOC3, CETP, APOM, ABCA5, LIPC, PLTP, LCAT, PLA2G3, ABCG1, LIPG

Gene set: high-density lipoprotein particle remodeling
The acquisition, loss or modification of a protein or lipid within a high-density lipoprotein particle, including the hydrolysis of triglyceride by hepatic lipase, with the subsequent loss of free fatty acid, and the transfer of cholesterol esters from LDL to a triglyceride-rich lipoprotein particle by cholesteryl ester transfer protein (CETP), with the simultaneous transfer of triglyceride to LDL. (Gene Ontology, GO_0034375)
Link: http://amigo.geneontology.org/amigo/term/GO_0034375
